regulation of heart contraction (GO:0008016)
Mus musculus, miEAA, GO Annotations indirect mature

microRNAs (47):
mmu-miR-124-3p, mmu-miR-124-5p, mmu-miR-1298-5p, mmu-miR-134-5p, mmu-miR-145a-5p, mmu-miR-146a-5p, mmu-miR-149-5p, mmu-miR-181a-5p, mmu-miR-190a-5p, mmu-miR-19b-3p, mmu-miR-1a-3p, mmu-miR-206-3p, mmu-miR-222-3p, mmu-miR-24-3p, mmu-miR-26a-5p, mmu-miR-298-5p, mmu-miR-3074-2-3p, mmu-miR-3074-5p, mmu-miR-30e-5p, mmu-miR-3113-5p, mmu-miR-324-3p, mmu-miR-340-5p, mmu-miR-344b-3p, mmu-miR-344d-3p, mmu-miR-344e-3p,
mmu-miR-34b-5p, mmu-miR-410-3p, mmu-miR-425-5p, mmu-miR-451a, mmu-miR-465a-5p, mmu-miR-465b-5p, mmu-miR-465c-5p, mmu-miR-466d-5p, mmu-miR-466h-5p, mmu-miR-466i-5p, mmu-miR-466j, mmu-miR-466k, mmu-miR-466l-5p, mmu-miR-466m-5p, mmu-miR-466n-5p, mmu-miR-664-3p, mmu-miR-669m-5p, mmu-miR-691, mmu-miR-712-5p, mmu-miR-758-3p, mmu-miR-7b-5p, mmu-miR-9-5p
